Organism: Mus musculus
Source: Gene Ontology annotations
Aspect: biological process
Evidence codes: IEA electronic annotation; ISO sequence orthology

Genes annotated directly (1):
- Slc30a6: involved in, IEA; ISO

Further genes annotated to more specific terms (2):
Pik3c2a Slc30a1

GO term: regulation of zinc ion transport
Any process that modulates the frequency, rate or extent of the directed movement of zinc ions (Zn2+) into, out of or within a cell, or between cells, by means of some agent such as a transporter or pore.
Identifier: GO:0071579
Parent terms: is a regulation of metal ion transport
Regulates: regulates zinc ion transport
Child terms with annotated genes: regulation of zinc ion transmembrane transport (2); negative regulation of zinc ion transport (2)
